Organism: Mus musculus
Source: TFLink, small-scale evidence

Targets (1):
- Fos (Fos proto-oncogene, AP-1 transcription factor subunit): inferred by curator [TRRUST]; PMID 29087512, 21282660

Transcription factor: Rps6ka5 (ribosomal protein S6 kinase A5)
